Organism: Homo sapiens
Source: miEAA, NPInter mature

microRNAs (24):
hsa-miR-106a-3p, hsa-miR-130b-3p, hsa-miR-150-3p, hsa-miR-186-3p, hsa-miR-2355-5p, hsa-miR-29a-3p, hsa-miR-29b-2-5p, hsa-miR-29c-3p, hsa-miR-300, hsa-miR-3065-3p, hsa-miR-3119, hsa-miR-3158-3p, hsa-miR-3161, hsa-miR-330-3p, hsa-miR-381-3p, hsa-miR-4311, hsa-miR-450b-3p, hsa-miR-544a, hsa-miR-561-3p, hsa-miR-568, hsa-miR-7-1-3p, hsa-miR-7-2-3p, hsa-miR-767-3p, hsa-miR-769-3p

microRNA set: DIO2
